Organism: Homo sapiens
Source: Harmonizome dataset GeneRIF Biological Term Annotations
Set type: biological term
Association: gene-biological term associations from literature-supported statements describing functions of genes
Measurement: association by literature curation

Genes (12):
ARSL, FGFR3, PEX7, GDF5, RMRP, PTH1R, HSPG2, PTHLH, EBP, COL10A1, AGPS, GNPAT

Gene set: chondrodysplasia
